Compound: PD230992
Species: Homo sapiens
Database: Probes & Drugs

Targets (4):
- FFP: biochemical pActivity 4.35
- MEN1 (menin 1): biochemical pActivity 5.03
- KMT2A (lysine methyltransferase 2A): biochemical pActivity 5.03
- MAPK1 (mitogen-activated protein kinase 1): biochemical pActivity 5.5
